Organism: Canis lupus familiaris
Source: Gene Ontology annotations
Aspect: biological process
Evidence codes: IEA electronic annotation

Genes annotated directly (2):
- ATP2B4 (ATPase plasma membrane Ca2+ transporting 4): involved in, IEA
- MCOLN1 (mucolipin TRP cation channel 1): involved in, IEA

GO term: calcium ion export
The directed movement of calcium ion out of a cell or organelle.
Identifier: GO:1901660
Parent terms: is a calcium ion transport
